hyperosmotic
Homo sapiens, Harmonizome dataset GeneRIF Biological Term Annotations

Set type: biological term
Association: gene-biological term associations from literature-supported statements describing functions of genes
Measurement: association by literature curation

Genes (31):
- ALDH7A1 (aldehyde dehydrogenase 7 family member A1)
- AQP4 (aquaporin 4)
- AQP5 (aquaporin 5)
- ATF2 (activating transcription factor 2)
- ATP1A1 (ATPase Na+/K+ transporting subunit alpha 1)
- CDC42 (cell division cycle 42)
- DLG1 (discs large MAGUK scaffold protein 1)
- ENPP3 (ectonucleotide pyrophosphatase/phosphodiesterase 3)
- FXYD2 (FXYD domain containing ion transport regulator 2)
- H2AX (H2A.X variant histone)
- MAPK12 (mitogen-activated protein kinase 12)
- MAPK14 (mitogen-activated protein kinase 14)
- MAPK8 (mitogen-activated protein kinase 8)
- MVP (major vault protein)
- NFAT5 (nuclear factor of activated T cells 5)
- NPR2 (natriuretic peptide receptor 2)
- PAK1 (p21 (RAC1) activated kinase 1)
- PLK3 (polo like kinase 3)
- PPP2CA (protein phosphatase 2 catalytic subunit alpha)
- PRKCD (protein kinase C delta)
- PRKCZ (protein kinase C zeta)
- PTEN (phosphatase and tensin homolog)
- RAN (RAN, member RAS oncogene family)
- S100A4 (S100 calcium binding protein A4)
- SFPQ (splicing factor proline and glutamine rich)
- SLC12A2 (solute carrier family 12 member 2)
- SNCA (synuclein alpha)
- STK39 (serine/threonine kinase 39)
- WNK1 (WNK lysine deficient protein kinase 1)
- YBX3 (Y-box binding protein 3)
- YES1 (YES proto-oncogene 1, Src family tyrosine kinase)
